Organism: Homo sapiens
Source: GeneSigDB
Tissue: Leukemia
Study organism: Human
Platform: affy_U133Plus2
Source paper: PMID 19074878, SuppTable11

Genes (247):
ADCY6, ADORA2A, ADRA1A, ADRA1B, ADRA2B, ADRA2C, ADRB1, AGER, AGTR2, AK1, AK2, ALDH2, ALG3, ALOX12, AQP3, AQP8, ARAF, ARF1, ARF3, ARF4, ARF5, ARF6, ATF2, ATP5F1B, ATP5PB,
AVPR1A, AVPR2, BAD, BCL2L1, BDKRB1, BDKRB2, BMPR1A, CACNA1D, CAMK2D, CCNB1, CCNC, CCND1, CCND2, CD1D, CD38, CD44, CD5, CDK2, CDK4, CDK5, CDK7, CDKN1A, CDKN2B, CHRM4, CLCN7,
CLK3, CMKLR1, CNP, COX5A, COX5B, CPT1B, CREB1, CRH, CSK, CXCR2, CYP2E1, CYP4B1, DPEP1, DPP4, DPP6, DRD2, EEF2, EGFR, ELF5, ENPEP, EPHA5, FAAH, FABP3, FABP5, FABP9,
FGB, FGF5, FGFR1, FUT1, FUT2, FZD1, GABRA2, GABRA6, GABRG2, GAK, GHSR, GK, GLRA3, GMFB, GNA12, GNB2, GNB3, GNB5, GNG7, GNRHR, GPR12, GPR6, GPX3, GRB2, GRIA1,
GRIK3, GRIN2B, GRK4, GRK5, GRM2, GRM6, GRM7, GRP, GSR, GSTA3, GSTK1, GUCY2D, GZMM, HMGCS2, HNRNPK, HRK, HTR1B, HTR1F, HTR6, ID1, IFNA1, IFNG, IGF1, IGF2, IGFBP1,
IGFBP3, IL13, IL1B, IL2, IL4R, ITPKA, ITPR2, JAK1, JAK2, KCNA1, KCNC2, KCNC4, KCNJ1, LCAT, LDLR, LIM2, LIMK1, LIMK2, LRP2, MAPK3, MAPK8, MAS1, MECP2, MGST1, MIF,
MLH1, MMP10, MMP14, MMP16, MVP, MX1, NCS1, NELL1, NELL2, NFKB1, NNAT, NOS3, NPR1, NPTXR, NTF3, NTSR2, OPRK1, P2RX2, P2RX3, P2RX4, P2RX5, PCNA, PDGFA, PDGFB, PDGFRB,
PFKM, PHB1, PHKA1, PKIA, PLAUR, PLCB1, PLCB3, PLCD4, PPP2R2B, PSMB6, PSMB8, PSMC1, PSMC2, PSMC3, PSMC4, PSMC5, PTGER2, PTGER3, PTGER4, PTMA, PTP4A1, PYY, RAB12, RAB13, RAB14,
RAB15, RAB1A, RAB26, RAB3B, RAD1, RAF1, RALA, RALB, RCL1, RPL19, RPL21, RPS11, RPS12, RXRB, SCG3, SCP2, SCTR, SLC13A1, SLC6A1, SLC6A11, SNAP25, SRD5A1, SSRP1, SSTR3, SSTR4,
STX1A, STX3, STX4, STX5, SYT11, SYT4, TFRC, TGFBR2, THOP1, THRB, TIMP1, TIMP2, TK1, TOP2A, TP53, TRHR, UBE2B, UOX, VCP, VHL, WT1, YWHAE

Signature: Leukemia_Hillion08_1176genes
Supplementary Table 1. genes  differentially expressed by at least 2-fold compared with control cells after normalization to both hactin and myosin
